# ceramide biosynthetic process

Organism: Rattus norvegicus
Source: Gene Ontology annotations
Aspect: biological process
Evidence codes: IBA biological aspect of ancestor; IDA direct assay; IEA electronic annotation; IMP mutant phenotype; ISO sequence orthology; ISS sequence or structural similarity

The chemical reactions and pathways resulting in the formation of ceramides, any N-acylated sphingoid.

Genes annotated directly (23):
- Alox12b (arachidonate 12-lipoxygenase, 12R type): involved in, ISS; ISO
- Aloxe3 (arachidonate epidermal lipoxygenase 3): acts upstream of or within, ISO | involved in, ISS; IEA; ISO
- Asah1 (N-acylsphingosine amidohydrolase 1): involved in, ISS; ISO
- Asah2 (N-acylsphingosine amidohydrolase 2): involved in, IDA PMID:11278489; IDA PMID:15123644; IEA; ISO
- Cers2 (ceramide synthase 2): acts upstream of or within, ISO | involved in, IEA; ISO
- Cers4 (ceramide synthase 4): acts upstream of or within, ISO | involved in, IEA; IBA; ISO
- Cers6 (ceramide synthase 6): acts upstream of or within, ISO | involved in, IEA; IBA; ISO
- Cyp4f39 (cytochrome P450, family 4, subfamily f, polypeptide 39): involved in, IBA; IEA; ISO
- Degs1l1 (delta(4)-desaturase, sphingolipid 1 like 1): involved in, IBA
- Degs1l2 (delta(4)-desaturase, sphingolipid 1 like 2): involved in, IBA
- Degs2 (delta(4)-desaturase, sphingolipid 2): acts upstream of or within, ISO | involved in, IBA
- Elovl1 (ELOVL fatty acid elongase 1): involved in, ISO
- Fa2h (fatty acid 2-hydroxylase): involved in, ISS; IBA; IEA; ISO
- Gdf1 (growth differentiation factor 1): involved in, IEA
- Mecr (mitochondrial trans-2-enoyl-CoA reductase): acts upstream of, ISS; ISO
- Pnpla1 (patatin like domain 1, omega-hydroxyceramide transacylase): involved in, ISO
- Samd8 (sterile alpha motif domain containing 8): involved in, IEA
- Sgms1 (sphingomyelin synthase 1): acts upstream of or within, ISO | involved in, IBA
- Sgms2 (sphingomyelin synthase 2): acts upstream of or within, ISO | involved in, IBA
- Smpd1 (sphingomyelin phosphodiesterase 1): involved in, IMP PMID:17261082; IBA; IEA; ISO
- Smpd2 (sphingomyelin phosphodiesterase 2): involved in, IDA PMID:12473648; IBA
- Smpd4 (sphingomyelin phosphodiesterase 4): involved in, IBA; IEA; ISO
- Sptlc3 (serine palmitoyltransferase, long chain base subunit 3): involved in, IBA

Genes annotated directly: acts upstream of or within, ISO | involved in, IBA; ISO (4):
Degs1, Sptlc1, Sptlc2, Sptssa

Genes annotated directly: involved in, IEA; ISO (6):
- Cers1 (ceramide synthase 1)
- Cers3 (ceramide synthase 3)
- Cers5 (ceramide synthase 5)
- Gba1 (glucosylceramidase beta 1)
- Kdsr (3-ketodihydrosphingosine reductase)
- Smpd5 (sphingomyelin phosphodiesterase 5)

Genes annotated directly: acts upstream of or within, ISO (4):
Tlcd3b, P2rx7, P2rx1, Agk

Further genes annotated to more specific terms (18):
B3galt4, B4galnt1, B4galt4, B4galt5, B4galt6, Gal3st1, St3gal1, St3gal2, St3gal3, St6galnac3, St6galnac5, St6galnac6, St8sia2, St8sia3, St8sia4, St8sia6, Ugcg, Ugt8

Identifier: GO:0046513
Synonyms: ceramide anabolism; ceramide biosynthesis; ceramide formation; ceramide synthesis
Parent terms: is a ceramide metabolic process; is a sphingolipid biosynthetic process
Child terms with annotated genes: lactosylceramide biosynthetic process (2); ganglioside biosynthetic process (14); glucosylceramide biosynthetic process (2); galactosylceramide biosynthetic process (3); omega-hydroxyceramide biosynthetic process (1)
